nutrient uptake: decreased (glucosylceramide)
Candida albicans SC5314, Candida Genome Database phenotype annotations

Parent terms: is a nutrient uptake: decreased

Genes whose perturbation gives this phenotype (2):
- DNF1: null, homozygous diploid, classical genetics PMID:36214556
- DNF2: null, homozygous diploid, classical genetics PMID:36214556; reduction of function, homozygous diploid, classical genetics PMID:36214556
